negative regulation of nucleotide-binding oligomerization domain containing 2 signaling pathway (GO:0070433)
Mus musculus, miEAA, GO Annotations indirect mature

microRNAs (4):
mmu-miR-873a-5p, mmu-miR-23a-3p, mmu-miR-29b-3p, mmu-miR-136-5p
